Curated Gene Ontology annotations of one organism
Evidence codes: ISS sequence or structural similarity

exo-alpha-sialidase activity (molecular function, GO:0004308)
- HN (Hemagglutinin-neuraminidase): enables, ISS

host cell plasma membrane (cellular component, GO:0020002)
- HN: located in, ISS

virion membrane (cellular component, GO:0055036)
- HN: located in, ISS

Organism: Newcastle disease virus CHI/85
